Organism: Homo sapiens
Source: MSigDB 2026.2.Hs, Human Phenotype Ontology

Members (14):
ATP6V1B2 BHLHA9 BMP2 CTNNB1 EOGT EVC EVC2 FLT4 LMX1B SHANK3 TAF1 TBC1D24 TP63 VEGFC

Gene set: HP_TOENAIL_DYSPLASIA
Toenail dysplasia. An abnormality of the development of the toenails. [https://orcid.org/0000-0002-0736-9199]
Exact source: HP:0100797
